Organism: Homo sapiens
Source: miEAA, miRBase Seed family mature

microRNAs (1):
hsa-miR-4437

microRNA set: GGGCUCA
